# retinal vascular occlusion

Organism: Homo sapiens
Source: Harmonizome dataset GAD Gene-Disease Associations
Set type: disease
Association: gene-disease associations curated from genetic association studies
Measurement: genetic association by data aggregation from genome-wide association and other genetic association studies

Genes (9):
ITGB3 MTHFR ITGA2 SERPINE1 F2 F5 ACE FGB F12
